Compound: TARIQUIDAR
Species: Homo sapiens
Database: Probes & Drugs

Targets (9):
- ABCB1 (ATP binding cassette subfamily B member 1): inhibitor, modulator; biochemical pActivity 7.47; cellular pActivity 7.12; drug target
- ABCG2 (ATP binding cassette subfamily G member 2 (JR blood group)): biochemical pActivity 6.68; cellular pActivity 6.06
- CYP2D6 (cytochrome P450 family 2 subfamily D member 6 (gene/pseudogene)): biochemical pActivity 4.0
- ABCB1B: cellular pActivity 7.19
- CYP1A2 (cytochrome P450 family 1 subfamily A member 2): biochemical pActivity 4.57
- CYP2C8 (cytochrome P450 family 2 subfamily C member 8): biochemical pActivity 4.34
- ABCC1 (ATP binding cassette subfamily C member 1 (ABCC1 blood group)): biochemical pActivity 4.62
- ABCB1A: inhibitor; biochemical pActivity 7.42
- CYP2C9 (cytochrome P450 family 2 subfamily C member 9): biochemical pActivity 5.15
